Organism: Sus scrofa
Source: Gene Ontology annotations
Aspect: biological process
Evidence codes: IEA electronic annotation

Genes annotated directly (1):
- ATP1A1 (ATPase Na+/K+ transporting subunit alpha 1): involved in, IEA

GO term: response to glycoside
Any process that results in a change in state or activity of a cell or an organism (in terms of movement, secretion, enzyme production, gene expression, etc.) as a result of a glycoside stimulus.
Identifier: GO:1903416
Parent terms: is a response to oxygen-containing compound
